Organism: Homo sapiens
Source: GenCC gene-disease validity submissions

Genes (1):
- VCP (valosin containing protein): strong (autosomal dominant, Genomics England PanelApp); strong (autosomal dominant, Labcorp Genetics (formerly Invitae)) PMID:21145000 PMID:23333620

Disease: frontotemporal dementia and/or amyotrophic lateral sclerosis 6
Identifier: MONDO:0013501
